BL588 (RCHY1)
Homo sapiens, Harmonizome dataset NURSA Protein Complexes

Set type: protein complex
Association: protein-protein complex associations by identification of protein in complex recovered using IP-MS
Measurement: protein complex by immuno-precipitation followed by mass spectrometry

Genes (78):
AARS1, ACTG2, ARG1, ARHGEF17, ARMC7, C2CD3, CAPN10, CCT5, CCT8, DBT, DCD, DDX17, DDX39A, DLAT, DLD, DLST, DSG1, DSP, EEF1A2, EEF1D, EEF1G, EGFL7, EXOSC10, FLG2, GAPDH,
HNRNPK, HRNR, HROB, HSP90AA1, HSP90AB1, HSPA1B, HSPA1L, HSPA2, HSPA5, HSPA6, HSPA8, HSPB1, JUP, KCNJ9, LDHA, LMNA, MAD1L1, MKI67, MRPS11, NAT10, NEDD4, NUMA1, OGDH, PCMT1, PDHX,
PLXND1, POLDIP3, PTBP1, PUF60, RCHY1, RFC2, RPS3, RPS4Y1, RWDD4, SMURF1, SPACA7, SYCP2L, SYT4, TCEANC2, TKT, TMPO, TOP2A, TUBA1C, TUBA3E, TUBB, TUBB2A, TUBB4B, TUBB6, UBA1, UBA52,
UBQLN1, UNC13C, VARS1
